L-glutamate import across plasma membrane
Escherichia coli K-12, Gene Ontology annotations

The directed movement of L-glutamate from outside of a cell, across the plasma membrane and into the cytosol.

Identifier: GO:0098712
Synonyms: L-glutamate import into cell; L-glutamate(1-) import into cell
Parent terms: is a L-glutamate transmembrane transport; is a amino acid import across plasma membrane
Aspect: biological process
Evidence codes: NAS non-traceable author statement

Genes annotated directly (4):
- gltJ (glutamate/aspartate ABC transporter membrane subunit GltJ): involved in, NAS PMID:336628
- gltK (glutamate/aspartate ABC transporter membrane subunit GltK): involved in, NAS PMID:336628
- gltI (glutamate/aspartate ABC transporter periplasmic binding protein): involved in, NAS PMID:336628
- gltL (glutamate/aspartate ABC transporter ATP binding subunit): involved in, NAS PMID:336628

Complexes and other annotated entities (1):
- Glutamate/aspartate ABC transporter complex: involved in, NAS PMID:336628
